# COPII vesicle coat

Organism: Candida albicans SC5314
Source: Gene Ontology annotations
Aspect: cellular component
Evidence codes: IBA biological aspect of ancestor; IEA electronic annotation

One of two multimeric complexes that forms a membrane vesicle coat. COPII is best characterized in S. cerevisiae, where the subunits are called Sar1p, Sec13p, Sec31p, Sec23p, and Sec24p. Vesicles with COPII coats are found associated with endoplasmic reticulum (ER) membranes at steady state.

Genes annotated directly (2):
- CAALFM_C701660CA (uncharacterized protein): part of, IEA; IBA
- CAALFM_C302080WA (uncharacterized protein): part of, IEA; IBA

Genes annotated directly: part of, IBA (6):
- CAALFM_C203410WA (uncharacterized protein)
- PGA63 (Pga63p)
- SAR1 (Arf family GTPase)
- SEC13 (GTPase-activating protein)
- SEC23 (GTPase-activating protein)
- SEC24 (COPII subunit)

Identifier: GO:0030127
Parent terms: is a vesicle coat; part of ER to Golgi transport vesicle membrane
